Mitochondrial tRNA Processing (GO:0090646)
Homo sapiens, Enrichr library GO Biological Process 2026

Set type: genes annotated to a Gene Ontology biological process
Resource: http://www.geneontology.org/

Genes (11):
HSD17B10, TRMT10C, PRORP, TRMT61B, TRIT1, METTL8, ELAC2, YRDC, CDK5RAP1, TRNT1, OSGEPL1
